# peptidyl-threonine dephosphorylation

Organism: Homo sapiens
Source: Harmonizome dataset GO Biological Process Annotations 2023
Set type: biological process
Association: gene-biological process associations from curated gene annotations
Measurement: association by literature curation

The removal of phosphoric residues from peptidyl-O-phospho-L-threonine to form peptidyl-threonine. (Gene Ontology, GO_0035970)

Genes (18):
- PPP1CA (protein phosphatase 1 catalytic subunit alpha)
- PPP2CB (protein phosphatase 2 catalytic subunit beta)
- PPM1D (protein phosphatase, Mg2+/Mn2+ dependent 1D)
- PPM1G (protein phosphatase, Mg2+/Mn2+ dependent 1G)
- PPM1F (protein phosphatase, Mg2+/Mn2+ dependent 1F)
- DUSP1 (dual specificity phosphatase 1)
- PGAM5 (PGAM family member 5, mitochondrial serine/threonine protein phosphatase)
- PPM1B (protein phosphatase, Mg2+/Mn2+ dependent 1B)
- DUSP18 (dual specificity phosphatase 18)
- DUSP5 (dual specificity phosphatase 5)
- DUSP10 (dual specificity phosphatase 10)
- PPM1K (protein phosphatase, Mg2+/Mn2+ dependent 1K)
- PPP2CA (protein phosphatase 2 catalytic subunit alpha)
- PPM1A (protein phosphatase, Mg2+/Mn2+ dependent 1A)
- PPM1N (protein phosphatase, Mg2+/Mn2+ dependent 1N (putative))
- PPP5C (protein phosphatase 5 catalytic subunit)
- PDP1 (pyruvate dehydrogenase phosphatase catalytic subunit 1)
- PPM1E (protein phosphatase, Mg2+/Mn2+ dependent 1E)

Link: http://amigo.geneontology.org/amigo/term/GO_0035970
